Organism: Homo sapiens
Source: miEAA, miRTarBase mature

microRNAs (26):
hsa-miR-101-3p hsa-miR-106b-5p hsa-miR-1238-3p hsa-miR-124-3p hsa-miR-130b-5p hsa-miR-141-5p hsa-miR-17-5p hsa-miR-19a-3p hsa-miR-19b-3p hsa-miR-20a-5p hsa-miR-20b-5p hsa-miR-2276-5p hsa-miR-3123 hsa-miR-3124-3p hsa-miR-3183 hsa-miR-4723-3p hsa-miR-5197-3p hsa-miR-519d-3p hsa-miR-642a-5p hsa-miR-670-3p hsa-miR-6769b-3p hsa-miR-6780a-3p hsa-miR-6881-3p hsa-miR-6892-3p hsa-miR-7111-3p
hsa-miR-93-5p

microRNA set: FRMD6
